Transcription factor: JUND (JunD proto-oncogene, AP-1 transcription factor subunit)
Organism: Homo sapiens
Source: ChEA3, ReMap ChIP-seq library
Content: genes near the strongest ChIP-seq peaks of the factor, merged over experiments

Putative targets (1454):
CIRBP MIDN MALAT1 CIRBP-AS1 ATP5F1D MIR612 MIR5188 NEAT1 UBC FAM174C CBARP RNU6-927P DLGAP1-AS2 DUSP1 MIR23A MIR27A MIR24-2 JUND MIR3188 NANOS3 IQCN ID1 MIR21 SERPINE1 MIR4530
MIR4492 ZFP36 MIR3193 BHLHE40-AS1 CD151 KLF6 PLEKHG2 DLGAP1-AS1 IRF2BP2 BHLHE40 UPK2 CLDN6 HEXIM1 CRACR2B BCL9L RNU6-450P TNFRSF12A IER2 STX10 ANXA2 THOC6 HCFC1R1 CLDN9 RNU6-384P POLR2L
TSPAN4 NEK8 TLCD1 PNPLA2 MAFK AP1S1 EFNA2 EPHA2 PHF23 MIR6775 DVL2 ZFP36L1 TNFRSF1A LENEP AHNAK GABARAP SNORD4B SNORD42A PLCD3 ZBTB7B ACBD4 SNORD4A RN7SL391P FLAD1 MIR4653
SCYL1 H3C4 H2AC7 H2BC7 HM13-AS1 SNORD42B LAMA5 H4C5 RN7SL688P MIR4258 CKS1B SHC1 MIR6835 RPL23A TRIB3 HMGA1 SLC38A2 PFN1 PTOV1-AS2 MIR6787 MIR661 H3C2 MIR6088 ENO3 POLD4
H4C2 SMAD3 ELP5 ERRFI1 H4C4 RN7SL600P RAB34 H2AC4 ADAMTSL4-AS1 HEXIM2 C12orf57 RNU7-1 SNORA52 CTDNEP1 MIR324 RN7SKP239 RN7SL473P JUNB KDM6B MIR4749 PIDD1 VGF IER3 RPLP2 IER3-AS1
ETS2 PTPN6 FLOT1 MCL1 HSP90AB1 RN7SL353P FOSB RHOF LINC00184 BBC3 MYL6B CCDC85B MIR6747 FIBP ACTB DLG4 ERF LINC01089 PTOV1-AS1 MIR5684 SETD1B FOSL1 CLCF1 H4C1 PTOV1
MYL6 TBC1D17 SLC16A3 SMIM29 KRT18 NQO2 LINC01011 CIC MED29 PAF1 H3C1 CCDC9 KRT8 ESYT1 ZC3H10 PNKP TRAF4 AKT1S1 H2BC8 H2BC3 ZMYND8 H2AC8 NPB ENO1-AS1 PRDX2
ENO1 ATN1 PRR7-AS1 ACADVL BICDL2 ERCC1 H3C3 MIR3190 PER1 LINC01816 DBN1 MIR4647 PCYT2 PPP1R14B RPL41 PCBP1-AS1 ALYREF TRNP1 MIR181C MIR3189 SCARB1 EEF1G ANAPC11 PRR7 MIR181D
MIR6728 SLC25A11 DDIT4-AS1 SPAG7 CAPN2 TMEM88 RNF167 ABALON TENT5B LAMA5-AS1 MAZ GSK3A TMEM184A CTSW S100A10 SMAD7 CEBPB FKBP2 SLC2A1-DT SLC2A1 PRRT2 H1-1 DDIT4 LINC01348 CEBPB-AS1
SDC4 TRIB1 PLCB3 PLEKHG6 SNORA73B PPM1N ANXA1 ACTN4 PROCA1 DPM2 TUBB ARHGDIA CSNK1D MIR6883 LINC01273 SIRT7 MIR4257 VAMP2 PYGO2 LRRC25 MIR6864 GADD45A MAFG SNORA73A LINC02288
PAGR1 MILIP SLC35B2 RNASEH2A MIR29B1 MGAT4B PLD1 MIR6865 NRSN2-AS1 HES1 SNORD83B CYB5D1 BCL2L1 SQSTM1 MDC1 VIM RNU6-304P PIEZO1 SLC3A2 SNHG1 RTN2 SNORD25 RBCK1 SNORD26 ZFP36L2
SNORD27 SNORD83A SNORD28 ATF4 GDF15 MIR29A SNORD30 NRSN2 SNORD22 SNHG3 HSPB1 RCC1 HM13 CSRNP1 SYT5 VIM-AS1 ADAMTSL4 HCG20 USP3 H2BC6 PDE4C MIR200CHG LINC01126 H3C6 IRF2BPL
MVP CLDN7 RPS21 LINC00963 VASP NR1D1 MIR200C FTL BCL3 EFEMP2 PIP5KL1 SLC25A22 GPX4 MIR4638 MIR141 TRIM41 PTPRH CXXC5-AS1 PPP1R13L LINC01977 SEMA4A POLR1G ID3 CBX3 POLR2E
FTH1 LINC00880 GPR137 PANO1 SNORD43 EMD FLNA HNRNPA2B1 SEMA3B-AS1 SEMA3B CXXC5 CBX4 PHPT1 WBP2 S100A5 GREP1 MAMDC4 RPS19BP1 NAB2 VEGFB S100A3 P4HB CLIC1 SNORD118 CDT1
ENO2 MIR3175 MSH5 S100A4 MSH5-SAPCD1 LTBP3 METTL27 AMPD3 TRIM47 DYNLT4 S100A6 CDC42BPG SNORD96A ARID1A RPL3 RN7SL215P NEMP1 PARD6B TMEM107 KRT19 BTBD19 DDAH2 CDC42EP1 GLI1 PLK3
S100A2 MIR6872 KLF16 RNU6-993P CHD2 GGCX VAMP8 SLC33A2 SNORD95 H2BC5 JADE2 PLAU AJM1 TMSB4X RN7SL126P H1-2 RN7SL541P WDR74 RNU2-2 EXOC3L4 GPRC5A SERPINB6 LINC00677 PIM1 RN7SKP119
ELF3-AS1 KRT15 LINC01843 VAMP5 TNFAIP2 RPL10 SCARNA12 MIR4750 ZNRD2-DT ZNRD2 AP4M1 MCM7 MIR4505 RARA SOCS3 TUBA4A ATXN1 CCDC57 DNAJB2 ADM EPCAM SPATA2L TNRC18 HNRNPF GPT
PDLIM7 LINC01132 TM4SF1-AS1 TM4SF1 H1-4 PKM FAM89B RPS16 CNPY4 ABCC3 REXO1 TAF6 CD55 SLC7A5 PCBP1 LSMEM2 MIR4284 FBXL18 DNAJC4 SUPT5H RECQL4 VPS9D1-AS1 LRRC14 SYS1 PA2G4
KIF22 RPL13A MNT KRT7 RN7SL619P INHBE VEZF1 MIR4738 GADD45B MIR106B MIR93 IER5 UNK MIR25 SNORD32A TUBB4B UQCRHL SNORD33 SNORD34 BORCS6 SNORD35A RTN4 BAX MIR22HG STX1A
GP1BA WDR81 ELF3 MIR3128 MKNK2 SNORA31 C19orf33 LSM4 MIR33B PHLDA2 DBP MBLAC1 LINC00592 EDF1 LINC02874 SLC1A5 LMNA SULT2B1 SREBF1 SNORA70 SYS1-DBNDD2 NFKBIE MMP25 MIR6777 MYEOV
SLC34A3 SLC29A1 MIR6784 TRIP10 PBXIP1 GPR108 SSBP4 DHRS3 TRIM7 H3-3B ARID3A CARHSP1 TPT1-AS1 TPT1 TAGLN2 GASAL1 MIR6791 RNF224 LTBR MAT2A CFL1 EHBP1L1 RNU6-1248P LINC02489 YWHAG
IFRD2 NAA80 HYAL3 PTP4A2 LINC01730 PHB2 SLC67A1-AS MEX3A APRT CALM2 CYSRT1 ZNF276 MIR1229 C11orf68 EMG1 EEIG1 FLT3LG RACK1 MIR22 H1-3 DRAP1 MIR8085 COPS6 UNC13D MIR6822
FSCN1 PTMA INAFM1 MIR6510 STK40 VPS9D1 SLC4A2 ITGB1-DT CDK5 NAT16 ABCB8 AFF1 LINC01303 ATG9B PSD KRT7-AS GSN-AS1 GAPLINC ASIC3 MIR6782 PSMG3-AS1 RN7SKP150 H4C12 RPS11 CEND1
SFXN3 PDZD7 RNU6-456P KISS1R RPL18 SERTAD1 GALK1 H4C8 SPHK2 HYAL2 FBXL15 RNF208 PYCR1 PMAIP1 TRPT1 AMN1 TECR KCNN4 GAPDH CCDC106 AJUBA PEDS1 LRP1 DAPK3 CCDC88B
TGFBI MOGS RHOB PEDS1-UBE2V1 PIM3 TNFRSF6B SNORD3J LY6G6C PDLIM2 MIR6821 SMG9 MIR6886 ACTG1 CREB3L1 TPM1-AS NUDT22 RNU7-107P MEF2D H4C11 SNORD49B HYAL1 SNORD49A SNHG29 H2BC15 SACK1C
HRC MIR7155 LAMB3 JMJD6 METTL23 CFAP45 SNORD65 SLC67A1 MIR4259 TMEM212 MRPL53 TAS1R3 MIR1244-1 H2AC15 LINC01970 CIMIP2A HES7 FRMD8 KIAA0513 SNORD37 H2AC14 MDS2 LINC01714 SACK1E SNORD35B
H2BC14 ISG15 CHMP2A ZC3H12A H2AC6 ZNF217 LITATS1 H2BC4 NES RNU6-2 KRT86 MIR4648 TUSC2 PKMYT1 H3C10 MIR6737 RARA-AS1 TUBA4B R3HDM4 TMEM259 WBP1 EHD1 OLMALINC BEST1 PPP1R15A
DNAAF3 C8orf58 METRN STX5 ZNF581 ISG20L2 PPFIA3 ATXN7L3 PSMG3 METTL25B HES4 ZNF580 C19orf73 ST6GALNAC4 MIR6808 CREB3L4 MSL1 SAE1 MYH9 ARHGAP45 ZC3H4 MICOS13 MYMX RNF181 CPTP
INTS11 CNN2 TRMT112 PRDX5 SWSAP1 TUBB3 MIR4645 CA11 SLC39A1 HS1BP3-IT1 MUS81 H2AC13 SEPTIN9 UBE2M MDC1-AS1 MIR6807 MIR6732 SERTAD3 AGRN MZF1-AS1 HSD11B1L H2BC13 INO80B-WBP1 INO80B ZNF526
PPP4C MRPL24 BAD TTC31 TPM1 NOS3 BEST4 DEDD2 UCKL1 FSCN2 CCDC142 ODAD1 RN7SL265P EML2-AS1 EEF2 C3 AP5S1 H1-5 SCNN1A MPIG6B TUT1 NIBAN2 ETFB C1orf116 SNORA28
SEPTIN1 EMP3 RNU5E-6P MIR330 AURKB NHSL3 ITPRIPL2 EIF1 ECH1 TLCD2 EID3 DCST2 MIR4292 H2AC16 ANTKMT DCST1 LDLR LRRC24 EML2 NDUFS8 MRPS18B CUEDC2 LASP1 MYC FBXL16
MIR153-1 STPG3 PFKFB2 SERPINB1 VEGFA H3C11 CRTC2 RN7SL236P FOXO3 BICDL3P RN7SL66P PLPPR2 UBTF CRABP2 SOX12 ZDHHC7 MIR6740 ARHGEF19-AS1 LINC02205 TRPM4 CBX8 MXRA7 ESRRA JUN TBX6
H4C6 PPP1R16A MIR222HG ZNF48 H4C13 MIR6727 RNU6-850P BCAR1 HSPG2 TRIM28 PPP1R10 AP2S1 SERPINH1 KRT80 ZNHIT2 BCYRN1 ABCA7 MIR7113 STPG3-AS1 RNU6-560P SETD5 MFSD11 PPP1R35 FOXH1 CTSB
H4C9 ABHD2 UCKL1-AS1 RN7SL525P HNRNPA1 MYADML2 MIR4692 SLC25A25-AS1 LINC01775 MIR6875 JUN-DT CBX5 TRIP6 MIR192 MIR150 THUMPD3-AS1 RNU1-7P MIR4691 NELFB FURIN LINC00656 CAMK2G ACAP3 MIR636 MIR194-2
ZNF512B CASC11 H2BC12 ARAP1 EIF5 MIR639 ZNF3 CLDND2 SLC25A45 H2AC12 TRABD2A MAP3K14 DNAJB1 TGFBR3L RAB11FIP1 ECSIT RASSF1-AS1 LINC01354 PUSL1 SPACA4 MRPL49 STARD10 BFSP1 ALDOA FAU
MROH6 NR2F6 ZNF771 MIR3143 TIGD5 MARS1 CXCR5 RN7SL734P RTKN TBL3 TUFT1 H2AC11 ENTPD8 CNN1 EGLN3-AS1 MAP2K7 SNAPC2 CTDSP1 SACK1C-AS1 SRSF2 LINC01962 H2BC11 DVL1 NAPRT MIR4321
STAT6 ALOXE3 RNF151 EEF1A1 SNHG9 SNORA78 RPS2 JTB C6orf47 WDR18 TMEM151B DSTN HDAC5 HLA-DMA AMH EIF6 LINC00324 KLF9 GLB1L STK16 PRCC EEF1D H2BC10 CYP24A1 CATSPERZ
ABHD11 TMSB10 NOXA1 XBP1 NOXO1 GFER RNA5SP478 EXD3 LY6G6D WEE1 NFE2 PLEKHA4 MIR554 C8orf82 COPZ1 BRD2 MAP7D1 MIR4470 C6orf47-AS1 TM7SF2 TRAPPC3 TRDMT1 JUP MIR6730 YIF1B
H3C8 ASPH MIR1293 SRRT LTC4S HNRNPL MIR146B SNORA64 SLC50A1 MC1R SESN2 GRIN3B RNU6-1238P TFAP4 ARMC7 MAD2L1BP EFNA1 RN7SL836P SNORA10 MRPL12 GTPBP2 GLRX5 SNORA65 U2AF2 SPSB2
IER5L ABHD8 SCARNA13 TMEM205 DOT1L AP3D1 SBF2 MAFF MIR6124 KCNK4 HMG20B DDA1 LIN7B CDC42EP4 ZGPAT SLC2A4 PLP2 ANKRD40 RAB3D SYNGR3 C10orf55 HPCAL1 CDKN1A LY6G6E PRMT1
CSNK2B KCNH2 CCAR2 GIPC1 EZR ANO8 MIR194-2HG IRF3 EDN1 ACY1 CYC1 ABHD14B MIR26B GTPBP3 APOE TCIRG1 ESYT2 INF2 CD68 MIR614 KIFC2 BCL2L12 SGMS1-AS1 GNB2 ZFTRAF1
ARFRP1 TRPV2 TNFRSF10B SNHG10 SNORA67 CTXN1 APOC1 YPEL3 SLC25A37 PANDAR FASTK TPCN1 EZR-AS1 DRC10 RNY4P36 SAPCD1 CUTA SNORD10 SGMS1 ANKMY1 PPP1R15B MFSD12 IRF2BP1 GLIS2 LRP11
SLC20A1 MIEF1 GPANK1 USP39 IFI35 RNPEPL1 MRPS10 SNORA48 HAGHL CCDC78 RNU7-195P PIH1D1 ZMIZ1 INTS1 MYL12B MBD6 RHOC TMEM150A RASSF1 HAPSTR1 DDIT3 RNU1-133P MIR6738 ZCWPW1 MPDU1
NT5C MAF1 COL1A1 CCDC159 NACC1 BAG6 ZMYND10-AS1 NKG7 ALDH16A1 SYNGAP1 PSAP ZMIZ1-AS1 ANXA9 LRRC23 ZBTB45 CLCN6 MEPCE PGS1 ISG20 APOM H3C12 MIR425 H2AC17 NDUFAF3 ABHD14A-ACY1
MIR191 NFIL3 CAVIN1 PXN ZNF784 H2BC17 MYL11 MIR4761 RAD23A RN7SL513P NDUFB10 PDLIM1 LYPLA2 MIR4754 EIF4A1 RPL12 RPS5 NFKB2 MIR6786 PCBP4 RN7SL329P LRSAM1 NRM TMUB1 MTHFR
LZTS2 MIR616 EPOR MYL12A PLEKHJ1 LBX2-AS1 DALRD3 WDR24 CLIP2 MIR5787 MIR6827 NAIF1 SLC25A25 PLEKHH3 MIR6751 CHASERR TRMT1 KCNK6 LBX2 LINC00173 B4GALT1-AS1 OAZ1 TBC1D10B PLA2G6 MIR3619
F2RL1 PHF1 H4C7 B4GALT1 JSRP1 MT2A MIR7114 GADD45GIP1 TAFAZZIN PHLDA3 CARD19 REPIN1 BMF-AS1 TP53INP2 GRB7 FAM131A PPP1R18 SAPCD1-AS1 SF3A2 TOR4A IL40 SLC35A2 PXN-AS1 ZNF34 TNNI3
MIR637 PGPEP1 RPLP0 MYADM VSIG10L PDE4A SNORA57 MIR6076 DCST1-AS1 MIR559 CSKMT TGFBR2 SH2D3C C11orf98 SLC25A10 ZNF775 MIR7111 TPI1 LSM10 TUBG2 DPM3 ZNF79 LINC01836 ABHD17A LY6G6F
DDX47 ATP6V0C MIR6800 ARHGAP9 ATAT1 CNOT12 PTBP1 MIR6789 PLEC ITGA3 ABHD14A TRAF2 CDK9 CCNL1 PRICKLE3 MIR3960 H3C7 GNAI2 RPL3L AGAP3 JMJD8 RPL29 RPL27 DNASE1L1 GALE
PROC RN7SL395P IKBKG COX4I2 FHOD1 LMNB2 H2BC9 SLC6A6 ZNF837 RDH5 SNORD88B DOK3 IL1R1 MIR6850 EME2 LINC02166 MRPS34 ARL16 HSPA1B AMDHD2 ACP2 SNORD88A SNHG32 UQCC3 MIR4758
NR1H3 YPEL4 WDR97 CDC37 LBHD2 SLC16A5 TMEM270 SYVN1 ZG16 PIM2 RAP2B EIF2B4 SNX17 RPL8 TONSL SNORD12 SNORD48 GATD1 RNF215 SNORD38A ITPKC NME3 CLP1 ABHD16A RNA5SP44
NME4 SNORD12B LY6G5B HGS RNU6-1093P ANXA3 SCD RPL23 GTF3C2 ITGA7 RPL10A BLOC1S1 RAB3A SHARPIN PTTG1IP MIR6721 UFSP1 F11R MXRA8 MIEN1 ITGB1 LINC02354 HSD3B7 GYS1 RNU6-564P
RPS6KA4 FES NAGLU TOB1 E4F1 COQ8B RNU6-131P ERBB3 HAUS4 PTGES2 TOB1-AS1 RAB13 RUVBL2 PCIF1 MIR1208 CCN1 S100A16 SNORD88C MIRLET7A3 PTGES2-DT BACH1 RNU4-2 MIR4707 SNORD12C FAM3A
RN7SKP249 HSD17B1 MIR4710 MIR222 RNF225 MIR5088 MARCHF9 RNU4-1 TBL2 BMF MAP3K6 LBHD1 TMEM86B ZNF385A EGFL8 PRR19 SGCA LINC00189 FCGRT S100A1 TNS4 HEXB FAM174B SNORD52 CDK4
SERPINF2 BTBD2 SYNJ2-IT1 S100A13 SH2D3A IGFBP4 ZNFX1 CERS2 SRSF1 STUB1 MTFP1 MAGIX SNORA21 PPP1R9B PSMG4 CHTOP RNU6-9 TUBB2B ENC1 NR1D2 TMEM134 TPX2 LGALS2 IFFO1 ZFAS1
SNORD46 MIR6515 MBNL1-AS1 GIGYF1 PCGF1 MED16 MIR6750 MIR221 TXNIP C19orf48P RPL28 PRX DNASE1L2 MIR4763 PYCR3 DECR2 TMEM238 RN7SL363P SPMIP3 MIR1227 LRRC45 CLIP1 MIRLET7B MZF1 INTS5
DDB2 ADAM15 MIR1181 SPACDR RIN1 RXFP4 NKIRAS1 WDR6 CLU KAZALD1 MIR4646 NIT1 PFDN2 AGPAT1 MYOF CD7 OCEL1 MRPS23 RHBDF1 RNF5 SIAH2-AS1 FAAP100 SNORD55 MPG RNU6ATAC18P
CENPX SCAF1 RNU7-26P TMEM190 UCN2 NTMT1 NUBP2 MIR6805 MLXIP KCTD14 DDAH1 KRT13 MIR4444-1 SOX15 CUEDC1 PPT2-EGFL8 HNRNPA3 CDC25B RPL36 DUSP28 IL11 SLC12A9-AS1 SETD1A EHF TMEM245
STAT5A NDOR1 CENPB TMEM203
